Organism: Homo sapiens
Source: DSigDB
Evidence: text mining of abstracts

Genes named with it (156):
- ABCA1: PMID 21618198, 24460872, 21490773, 21232092, 22183962, 22197938
- ABCC2 (ATP binding cassette subfamily C member 2): PMID 24552501, 22508486, 21841039, 24433481, 24433481, 21440623
- ABCC3: PMID 22786636, 21606946, 21841039, 21566011, 21566011, 19922765
- ABCC4: PMID 24464805, 22542979, 22542979, 23775562, 23775562, 21590775
- ABCG2: PMID 24464805, 21440623, 21566011, 21971989, 21971989, 23711386
- ACE: PMID 22437922, 24811465, 21965860, 23479950, 24147143, 21639406
- ACKR5: PMID 23928094, 23670804, 21533812, 20024555, 20024555, 22012204
- ACR (acrosin): PMID 21622769, 22454398, 21444233, 21720103, 22286356, 21722499
- ADA: PMID 24991593, 21263416, 20029956, 22562973, 24117166, 22915617
- AK5: PMID 23073309, 24237999, 21607552, 24012040, 23008944
- AKR1B1: PMID 20927252, 24261753, 22639851, 19788508, 21993918, 23461623
- ALB: PMID 20033413, 20033413, 20819396, 22416572, 22341488, 20030480
- AOX1: PMID 22453079, 19910515, 19910515, 20444863, 24533630, 21084768
- ASRGL1: PMID 22961349, 22532399, 20496989, 21990393, 22675173, 24492044
- ATIC: PMID 22838954, 23464989, 22796246, 22324981, 22554803, 22104130
- ATP1B1: PMID 23562342, 24269959, 21402712, 20859062, 23775562
- ATP8A2: PMID 21739954, 22773193, 22542979, 22414725, 20931262, 20350571
- AURKB: PMID 23161899, 20012911, 21042724, 19628340, 21993673, 24592821
- BCL2: PMID 23224566, 22698741, 22456439, 22984629, 21628859, 22545735
- BCL6: PMID 21380743, 20012911, 23569323, 24571259, 24881744, 20210795
- BRD2: PMID 23518030, 23891021, 19916871, 24667129, 24035728, 24161161
- BTF3P11: PMID 22642908, 24295447, 23951199, 21339747, 21207214, 24273978
- BTG3: PMID 19449016, 24677999, 23713826, 24677968, 24413854, 24677981
- CASP3: PMID 24200895, 21459079, 24124881, 21617882, 22216167, 21324111
- CASP9: PMID 22216167, 23406595, 19701692, 20808934, 23430060
- CBL: PMID 21697059, 21339857, 21503894, 24525232, 24521009
- CBX8: PMID 21568878, 21088767, 21088767, 20346867, 22310459, 24157871
- CD19: PMID 20039396, 21211590, 22151962, 23623942, 22389885
- CD28: PMID 22394634, 23987246, 23007924, 22104048, 24047754, 21691744
- CD34 (CD34 molecule): PMID 24329982, 21898174, 23800093, 21384251, 24034063, 24067136
- CD4: PMID 24346900, 22980617, 22273590, 21246373, 23148518, 24022930
- CD40LG: PMID 21207047, 21951547, 22621388, 22687677, 23457387, 24638454
- CD68: PMID 24154755, 21385856, 24504437, 24986327, 24362833, 20409415
- CD8A: PMID 24698938, 23343593, 23683127, 19882515, 23494713, 21352347
- CDH2: PMID 24035834, 23830989, 24646714, 20884249, 21114963
- CDT1: PMID 22473625, 21841039, 24530518, 24680847, 20614693, 20614693
- CEBPZ: PMID 23814970, 22407424, 21251683, 21989328, 23411571, 19403149
- CGB5: PMID 24008873, 22567513, 24927651, 24971118, 23148393, 22811276
- COX8C: PMID 23099805, 23176063, 21325445, 20458051, 21756807, 24485831
- CR1: PMID 21182975, 21664471, 22108569, 23006948, 21385623
- CREBZF: PMID 22675173, 24492044, 24468315, 21116747, 22639106, 24062259
- CSF2: PMID 20658258, 23354655, 22546032, 23197589, 23721553, 21498976
- CSF3: PMID 24329982, 21216138, 21715313, 21220032, 23936661, 22364733
- CSH1: PMID 22507346, 24734085, 23142536, 20426949, 24152517
- CYGB (cytoglobin): PMID 23855593, 23613870, 21084768, 23545897, 23745048
- CYLD: PMID 23870465, 22919501, 25037437, 22344247, 22850426
- CYP2C8: PMID 23805719, 24285764, 20473727, 23029095, 24088351, 24550106
- CYREN: PMID 24101834, 21243392, 22467680, 20020180, 23549832, 22546032
- DDR2: PMID 22802024, 24433481, 21239439, 21850675, 21920845, 22797111
- DECR1: PMID 19697148, 20073522, 22052482, 21359214, 22954684, 19950924
- DHFR: PMID 21553905, 22234658, 21468213, 22639623, 22733548, 25061979
- DNMT1 (DNA methyltransferase 1): PMID 22078698, 20610444, 22673947, 22228807, 20653678, 19915943
- EFS: PMID 21095115, 21058286, 22350379, 22548058, 24976784, 24762994
- EGF: PMID 24084529, 23457387, 23824605, 24803548, 21562838, 20705681
- EGFR: PMID 23872290, 23804027, 21377930, 20534389, 23878483, 21046425
- ERBB2: PMID 21501481, 20534389, 23456656, 24743359, 21917518, 22129512
- ERCC1: PMID 21586890, 20689757, 24821883, 24192772, 23317281, 21687948
- EREG: PMID 22905830, 22925405, 20657124, 20544244, 21274538, 24164840
- ESR1: PMID 21282282, 21537942, 20556817, 21325445, 22625227, 20473727
- ETFB (electron transfer flavoprotein subunit beta): PMID 22358303, 22730100, 22588312, 22588312, 24051171, 23233709
- F3: PMID 21587257, 23830989, 24517052, 21430357, 24088343
- FLT1: PMID 21046425, 22129512, 23146280, 23146280, 21245090
- FOXP3 (forkhead box P3): PMID 24022930, 22451020, 19919293, 20476861, 24060529, 23365580
- FPGS (folylpolyglutamate synthase): PMID 21502816, 21418912, 22698741, 21152005, 23032692, 24762994
- FUBP1: PMID 23855478, 21210071, 20083604, 23904512, 23904512
- FUT4: PMID 20154586, 20676828, 21830047, 23923083, 23774171
- GGH: PMID 22796246, 21597286, 22994778, 22550162, 24908438, 23209370
- GPX1: PMID 22125986, 19327973, 21173553, 21424377, 23031590, 23031590
- HBB: PMID 23416819, 24690424, 22021998, 24591909, 22006202, 21675502
- HK1: PMID 21440623, 24242937, 20460822, 22072415, 21757732, 24042472
- HPD: PMID 21092476, 23053688, 21737373, 23859391, 23777823, 22078698
- HSD17B1: PMID 22552503, 24489194, 20433742, 20224986, 22416214, 20705681
- ICOS: PMID 22394634, 20703487, 21157645, 23816503, 23941646
- IFNA1: PMID 21308151, 24939511, 24489194, 19936821, 23744561, 20386869
- IFNA17: PMID 21173302, 22031631, 19663835, 20229137, 20412698, 20412698
- IFNB1: PMID 20837859, 20697055, 23750424, 20689427, 19936821, 23771584
- IFNG: PMID 24904240, 21485080, 21485080, 23363021, 21645943, 22622476
- IGFBP1: PMID 21241374, 20652976, 20417635, 20964833, 20964833
- IGHV3-16: PMID 21673434, 24736981, 23675469, 23675469, 23029095
- IGLL2P (immunoglobulin lambda like polypeptide 2, pseudogene): PMID 21794809, 24032610, 22129916, 24529163, 24677961, 21182767
- IGLL3P: PMID 23711100, 20040335, 23919183, 21319275, 24023053
- IL10: PMID 24709693, 23949637, 24166529, 23326596, 22045784, 22870298
- IL18: PMID 22291810, 22291810, 22427774, 22427774, 22133036, 24065615
- IL1B (interleukin 1 beta): PMID 21736751, 24758098, 23596798, 23596798, 20472598, 20821825
- IL2: PMID 24267267, 23799521, 23321969, 23377669, 22869901, 23123796
- IL27: PMID 21659065, 21659065, 24489536, 24489536, 20601897, 20601897
- IL2RA: PMID 24022930, 19919293, 20476861, 20359858, 23359983, 22395482
- IL36G: PMID 24489536, 22029980, 24553909, 24410536, 24824846, 21864268
- IL4: PMID 24370476, 21194185, 24267267, 24727939, 22133036, 22566271
- IL6: PMID 21919984, 21389805, 24766460, 24699939, 22328739, 22328739
- IL6R: PMID 20402381, 24677883, 23782588, 24219038, 20495924, 23456676
- INS: PMID 20440520, 23376792, 20946671, 23023839, 21220032, 22338171
- ISYNA1: PMID 24247210, 21846355, 21846355, 22796103, 21622822, 20821825
- ITPA: PMID 21515602, 22838954, 20136356, 23029095, 22450926
- KIT: PMID 22608313, 21627865, 20224986, 20705681, 20705681
- LDHA: PMID 21380743, 25082313, 21760506, 23427949, 23434702, 23721553
- MMP3: PMID 20525444, 24781621, 22021897, 24011160, 24011160, 23146660
- MMP9: PMID 22220905, 22220905, 23146660, 21587257, 23905389, 23905389
- MPO: PMID 20813795, 20589739, 20504824, 21537548, 21508671, 24333217
- MTHFD1: PMID 22838954, 22074251, 20386493, 21887680, 22450926
- MTHFR: PMID 21747412, 22968027, 20121554, 20067328, 24624914, 23089671
- MTR: PMID 20532907, 24137109, 20425050, 20191582, 21596409, 22344247
- MTRR: PMID 22473625, 21509569, 21618410, 23858048, 20386493
- MTX1: PMID 22693038, 20935059, 21838788, 23325391, 21224370, 20069343
- MYC: PMID 22019957, 24688052, 23488604, 24881744, 22132187, 22132187
- NCAM1: PMID 21445701, 20548910, 23494713, 20936384, 21352347, 21253327
- NELFCD: PMID 22661052, 21485080, 22870298, 22221192, 20695769, 21562776
- NFKBIL1: PMID 21097690, 22147369, 23233662, 23243220, 23243220, 21368754
- NR4A1 (nuclear receptor subfamily 4 group A member 1): PMID 21543285, 21999862, 21921285, 20430906, 20421266, 19628570
- NSG1: PMID 24348567, 24324060, 20433742, 22183962, 21114963, 22931635
- NUP214: PMID 20694843, 21182975, 20080907, 21664471, 23065527, 25061777
- OCLN: PMID 24095638, 22197938, 21283667, 23963446, 23428392
- OPTN: PMID 24657277, 23268367, 23599435, 20819396, 24247210, 20961415
- PALLD: PMID 19578806, 22842379, 24068485, 22849990, 24200602
- PGR: PMID 21037487, 22625227, 20458051, 23756360, 22607768, 23146280
- PHETA1: PMID 22612502, 21346023, 22193356, 21490773, 23406906
- PITX1: PMID 22972168, 22828532, 23861303, 22354235, 21803751, 21497534
- PLXNA3: PMID 24677967, 24890463, 21437923, 25005467, 22739990, 24781621
- POLD4: PMID 20666701, 20100913, 20170280, 21039421, 23334372, 20885979
- POMC: PMID 21641724, 20883707, 21345290, 22018177, 22955021
- PR@: PMID 21170569, 22295231, 23456656, 24969912, 20082452, 23483540
- PRDX2: PMID 23791500, 23911960, 21681744, 23358144, 21402712, 23462296
- PRF1: PMID 21352347, 22817659, 21959744, 22151962, 23768637
- PRMT1: PMID 22473625, 20232349, 20614693, 20614693, 20610887, 24249723
- PRSS2: PMID 19882515, 22817659, 20495447, 23768637, 20839428
- RAPH1 (Ras association (RalGDS/AF-6) and pleckstrin homology domains 1): PMID 23316401, 24133604, 20676828, 23560463, 24638454
- RHO: PMID 20961217, 20658258, 24549401, 23571257, 24559259, 20346888
- ROS1: PMID 23026135, 23118593, 23663688, 24967384, 24231097
- RTEL1: PMID 20201088, 21474675, 23800093, 21898532, 24097082
- SAA1: PMID 20403449, 23346535, 24666488, 20380540, 23134851, 22850426
- SERPINA1: PMID 21169260, 21673434, 23317281, 23029095, 21887680
- SHMT2: PMID 21618410, 21387541, 20386493, 21876188, 21876188, 22450926
- SLC17A5: PMID 20471892, 19147616, 23197226, 24677961, 24252050, 22183962
- SLC19A1: PMID 21556118, 21556118, 22914600, 22914600, 21234348, 23148635
- SLC22A8: PMID 20478302, 20478302, 21457143, 21457143, 21440623, 23297298
- SLC25A16: PMID 20923233, 20888443, 21904449, 20921970, 22264340
- SLC7A1: PMID 23973753, 23143813, 21946024, 22922192, 24379065, 24154663
- SLCO1A2: PMID 22786636, 23484949, 23243220, 23255551, 21368754, 20077573
- SMUG1: PMID 19840821, 21637066, 22955084, 20558856, 21385544, 22410180
- SOD1: PMID 23307329, 23872446, 23129960, 23197226, 23663688, 24039779
- SYF2: PMID 22110122, 23224330, 21640044, 22264340, 24669889, 19641940
- TBXAS1: PMID 24302176, 23267138, 20718756, 20072153, 21301589, 21131780
- TJP1: PMID 20119715, 24095638, 21283667, 23963446, 23428392
- TLR4: PMID 24742067, 24742067, 20136356, 20573295, 23963446, 23963446
- TNF: PMID 21339214, 19717399, 20444749, 20001765, 20205662, 22328538
- TNFRSF8: PMID 22070703, 24346900, 24067853, 20154586, 23031074, 20676828
- TNFSF11: PMID 20391513, 20391509, 22802109, 23173263, 23173263, 23646485
- TOP2A: PMID 20464479, 21917518, 20079691, 20038724, 22042366, 22153616
- TP53: PMID 21468264, 22010212, 21810677, 23824813, 21042724, 21163061
- TRAPPC9: PMID 19828128, 24166780, 20371256, 21753873, 23368981, 20098338
- TSC1: PMID 20026300, 23824605, 21681744, 24008736, 24265703
- TYMS: PMID 22576918, 24697329, 23157590, 19562390, 23930679, 24732946
- USO1: PMID 23769303, 20128612, 22628189, 21985850, 24323392, 23415602
- VEGFA: PMID 23504632, 20158913, 24533548, 23613412, 19185362, 20026801
- VIM: PMID 21780650, 24646714, 22133625, 24736981, 21362765
- WLS (Wnt ligand secretion mediator): PMID 23197647, 20512087, 23811769, 20332504, 24228610

Compound: methotrexate
